# ICF syndrome

Organism: Homo sapiens
Source: Enrichr library Rare Diseases AutoRIF Gene Lists
Set type: genes associated with a disease
Resource: https://amp.pharm.mssm.edu/geneshot/

Genes (125):
GNMT PGR SRI MGMT HELLS GUCY1B1 PML BAD ATM VDR GAN CCS SUMO1 INA MAL BCL6 MSC RNF169 CDKN1A PRKN MBD1 ERAS HDAC2 MTHFR SMARCA2
SUZ12 MAG MAEL CD19 FRG1 C5 DNMT3L HPRT1 DNMT3A NR2F2 ATR TET1 EZH2 MPG SAT2 G6PD REN PGK1 PTPRC KIF4B CDH1 CHFR DNMT3B H2AX BRCA1
BORA APP SYCP2 RGS1 BOLL SIRT3 DAXX AXIN2 SUV39H1 ADM MAPK13 BTG2 CDCA7 PTPN13 BMP4 SP100 MECP2 NEUROD1 ID3 AURKB LTB4R BDNF ZBTB24 F13A1 KIF4A
TRIM28 PRKCH MEF2C PIAS1 IGF2 ATP13A2 CD27 CNN3 MTR FANCF ZFX TET3 TRDMT1 PGC SPRY3 HMOX1 PATZ1 POLL HDAC1 CIC CD86 CDH13 MBD3 MAP4K4 AMT
CD4 ACE HP KY PPARGC1A SYCE1 SMARCA5 MBD2 TNF DMAP1 NSD1 VAMP7 CPM SMCHD1 PCDH11X DUX4 PCDH11Y BCL2L10 WRN CASP1 DNMT1 TET2 GUCY1A1 ATRX SIN3A
